Organism: Mus musculus
Source: miEAA, GO Annotations indirect mature

microRNAs (2):
mmu-miR-3057-3p, mmu-miR-667-3p

microRNA set: phenylalanine-tRNA ligase activity (GO:0004826)
